Organism: Homo sapiens
Source: ChEA3, literature ChIP-seq library
Content: genes bound by the factor in one published ChIP-seq study

Putative targets (652):
AAK1, ABCA10, ABCA4, ABCC1, ABLIM1, ACAD10, ACOT7, ACTR1B, ACVR1B, ACVRL1, ADAMTS6, ADAMTS9, ADAMTSL1, ADAR, ADCK1, ADIPOR1, AFAP1L1, AGO2, AKAP13, AKAP5, ALDH2, ALDOA, AMFR, AMPD3, ANGPT2,
ANKMY1, ANKRD1, ANO4, ANPEP, ANXA11, ANXA3, AP2A2, ARAP3, ARB2BP, ARFGEF2, ARHGAP20, ARHGAP22, ARHGAP23, ARHGDIB, ARHGEF11, ARHGEF15, ARID1A, ARID4B, ARL11, ARL13B, ARL6IP5, ART4, ARV1, ASAP2, ATF6,
ATG4C, ATP1A1, ATP6V0A1, ATP6V0E1, ATP9A, ATXN7, B3GNT8, B4GALT1, BCAR3, BCL2L11, BCR, BLCAP, BMS1, BNC1, BOP1, BRAP, BRD3, BTBD10, BTG1, BTG2, C1QTNF6, CA14, CACNA1C, CAPN1, CAPN13,
CAPN2, CBFA2T3, CCDC12, CCM2, CCND2, CCNL1, CCPG1, CCRL2, CD109, CD59, CDH5, CDKL1, CDKN2B, CEP126, CFLAR, CHD1L, CHD3, CHD9, CHEK2, CLCN3, CLDN12, CLDN14, CLDN5, CLK1, CLN8,
CLPB, CMPK2, CNOT1, CNOT6L, CNOT7, COLEC12, COMMD9, CRIP1, CRK, CRYGC, CRYZL1, CSF3, CSGALNACT1, CSRP1, CTDSP1, CTDSPL, CTNNBL1, CTR9, CXADR, CXCL2, CXCL8, CYB561, CYB5D1, CYTH1, DAAM1,
DAB2, DCBLD1, DCTN1, DCTN6, DDAH1, DDX41, DDX47, DERA, DHCR24, DHH, DHRS1, DHRS7B, DHX33, DIO2, DLGAP1, DLGAP1-AS1, DLGAP1-AS2, DMAC2, DNAJC16, DOCK10, DOCK9, DPP4, DR1, DSE, DST,
DTL, DTX4, DUSP2, DUSP5, DYSF, EAF1, ECE1, EDEM2, EDN1, EDN2, EEF1A1P11, EEF1G, EFCAB14, EFEMP1, EFHB, EFNA3, EGFL7, EHD1, EIF3J, ELF1, ELK4, ELMO1, ELMOD2, ELOVL5, EMCN,
ENG, ENO3, EPB41L4A, EPHB4, EPS8L3, ERG, ERI3, ERRFI1, ERVFRD-1, ETFDH, ETV6, EWSAT1, EXOG, EXTL2, FABP4, FADD, FAM110A, FAM124B, FAM131A, FAM168A, FAM20B, FAM32A, FAM81A, FBXL9P, FBXO42,
FBXO43, FGD4, FHL3, FKBP1A, FLI1, FNIP2, FOCAD, FOS, FRMD4A, FRMD4B, FRY, FSIP1, FSTL1, FZR1, G3BP2, GAB2, GABARAPL1, GADD45A, GATA6, GBP2, GCNT2, GGPS1, GJA3, GLRX2, GNS,
GPATCH2, GPR108, GPR137, GPRC5A, GPT2, GRB2, GTF2IRD1, H4C4, HAO1, HAPLN3, HBA2, HDAC7, HES1, HHEX, HHIP, HIBCH, HINT1, HIVEP1, HK1, HMG20B, HNRNPA1L2, HPN, HSF1, HSPG2, HTR2B,
HTR5A, ICAM2, IDS, IER5, IFITM2, IGFBP1, IL12RB2, IL13, IL20RB, INO80, INPP5F, INSIG1, INTU, IPO11, ISCA2, ITGA2, ITGAV, ITGBL1, ITPR3, ITSN1, JARID2, JCAD, JUP, KAT7, KBTBD12,
KCNMA1, KDM1A, KDM2A, KDM2B, KIAA1217, KIF12, KIF1B, KLC2, KLF17, KLF6, KLHL3, KLHL6, KLRC3, KMT5C, KRT18, KRT18P13, KRT7, KRT80, LAMA4, LAMB1, LAMB3, LAPTM4A, LARP1B, LATS1, LCNL1,
LDHAL6A, LDLRAD3, LEPR, LIMA1, LIMCH1, LINC00161, LINC00941, LINC01132, LINC01250, LINC01544, LINC02026, LMBR1, LMNA, LMOD3, LNPK, LPAR5, LRBA, LRIG2, LRRC42, LRRC8A, LRRFIP2, LSM11, LUCAT1, LYL1, LYPD6,
LYVE1, MAGEA4, MAGI1, MAGI3, MAMLD1, MAP4, MAP4K4, MAPK13, MAPK14, MAPRE2, MAST4, MBNL1, MBOAT7, MBP, MCFD2, MDFIC, MECP2, MEF2C, MEGF9, MELTF, MERTK, METTL6, MFNG, MGLL, MGP,
MICAL2, MKKS, MMP24, MOGAT1, MPG, MPHOSPH9, MPP4, MRGPRX2, MRPL1, MRPL46, MRPS11, MSMP, MT2A, MTMR2, MTRF1L, MUC3A, MYCNOS, MYCT1, MYL12A, MYO1C, MYO1E, MYORG, NAA38, NABP1, NAV2,
NCK1, NEK1, NEMF, NFIB, NFKB1, NHS, NIF3L1, NMT2, NNMT, NOCT, NOL8, NOP58, NPC2, NR3C1, NSMCE2, NSUN6, NT5DC4, NTNG2, NUDCD3, ODF2, OGFRL1, ORAI3, PACSIN2, PAFAH2, PALD1,
PCK2, PCSK9, PCYT2, PDCD1LG2, PDCL, PDE2A, PDE7B, PDXDC1, PDXK, PEAR1, PEX7, PFN1, PHF12, PHLDB1, PHLDB3, PICALM, PIK3C2A, PIK3CA, PIK3IP1, PIK3R1, PIP4K2A, PISD, PKIG, PKM, PLA2G12B,
PLA2G2C, PLAT, PLAU, PLD1, PLEK2, PLEKHA5, PLSCR2, PLSCR4, PLVAP, PLXNB3, PNPLA1, POLR3B, PPA1, PPARD, PPFIA3, PPFIBP2, PPP1R15A, PPP1R16B, PPP1R2, PPP4R1, PPP6R3, PRELID2, PRKAB1, PRNT, PRPF38B,
PRPSAP1, PRUNE2, PSAP, PSTK, PTGFRN, PTGR1, PTGR2, PTK2B, PTPN12, PTPRB, QPCT, RAB11A, RAB20, RAC2, RALB, RAP1B, RAPGEF2, RARA, RASA3, RASAL2, RASSF3, RBM27, RCSD1, RFESD, RGS20,
RGS3, RHBDF1, RMDN3, RNF144B, RNF149, RNF217, RNF220, RNF222, ROBO4, RPL23, RPL31P43, RPL9P2, RPLP0P10, RPS6KA2, RPTOR, RUNX1, S100A11, SAMD14, SAP30L, SCAF11, SCAMP5, SCMH1, SDCBP, SEC14L2, SEC16B,
SERPINE1, SFXN3, SGMS1, SH2D3C, SH3BP4, SH3RF1, SHE, SLC1A5, SLC25A45, SLC25A5P7, SLC26A8, SLC2A12, SLC30A7, SLC35E4, SLC37A3, SLC41A2, SLC44A1, SLC45A4, SLC9A1, SLFN5, SMARCA5, SMC6, SMG7, SNAI2, SNAI3-AS1,
SNORA50C, SNPH, SNX19, SNX6, SORBS2, SORBS3, SPARC, SPNS2, SPOP, SPRY4, SPTAN1, SRD5A3, SRP72, SRSF5, ST3GAL6, STAB1, STARD13, STARD8, STC1, STIM1, STK11, STK39, STK40, STX11, STX3,
STXBP3, SYF2, SYNJ2, SYNPO, SYNRG, TAL1, TANC1, TAOK3, TAS2R5, TBL1XR1, TCEA2, TCF4, TEX2, TFPI, TGFB2, TGM2, THEM5, THNSL1, THSD4, TIPE1, TKFC, TLR4, TM4SF1, TM6SF1, TMBIM1,
TMCO2, TMEM101, TMEM212, TMEM64, TMEM88, TMPRSS7, TNFRSF11A, TNFRSF14, TNFSF10, TNPO2, TP53INP2, TRAF3IP2, TRAK1, TRAM2, TRAPPC2B, TRGV3, TRIM25, TRIM56, TRPM6, TSEN34, TSPYL4, TTC13, TTC7A, TVP23C, TXK,
TXNIP, UBA3, UBA5, UBR4, UBXN10, UBXN11, URGCP, URM1, USF1, USP10, USP22, USP54, UVRAG, VAMP5, VAPA, VAV3, VLDLR, VPS13A, VPS37A, VPS54, VTI1A, VWA8, VWF, WBP2, WDR1,
WDR33, WDR36, WDR38, WWP1, XPA, XPC, XRCC2, YARS1, YIF1B, YLPM1, ZBTB37, ZBTB38, ZC2HC1A, ZC3H8, ZCCHC2, ZFPM1, ZFPM2, ZG16B, ZNF322, ZNF546, ZNF669, ZNF670, ZNF737, ZNF792, ZSCAN26,
ZSWIM5, ZXDC

Experiment (factor, PMID, method, cell type, species): GATA2 21666600 CHIPSEQ HMVEC HUMAN
